Organism: Homo sapiens
Source: Probes & Drugs

Targets (7):
- MAPK9 (mitogen-activated protein kinase 9): cellular pActivity 8.3
- MAPK8 (mitogen-activated protein kinase 8): cellular pActivity 8.3
- OPRK1 (opioid receptor kappa 1): antagonist; biochemical pActivity 9.4; cellular pActivity 9.23
- KCNH2 (potassium voltage-gated channel subfamily H member 2): biochemical pActivity 5.05
- OPRD1 (opioid receptor delta 1): biochemical pActivity 7.53; cellular pActivity 6.73
- MAPK10 (mitogen-activated protein kinase 10): cellular pActivity 8.3
- OPRM1 (opioid receptor mu 1): biochemical pActivity 9.02; cellular pActivity 7.94

Compound: JDTic
